Organism: Homo sapiens
Source: Rat Genome Database Pathway Ontology annotations
Evidence codes: IDA direct assay; IEP expression pattern; IMP mutant phenotype; ISO sequence orthology; TAS traceable author statement

Genes annotated directly (12):
- ARRB1 (arrestin beta 1): IDA PMID:15637145; ISO PMID:22192592
- ARRB2 (arrestin beta 2): IDA PMID:15637145; ISO PMID:22192592
- CASR (calcium sensing receptor): ISO PMID:12239094; ISO PMID:15637145; ISO PMID:22192592
- FLNA (filamin A): IMP PMID:12239094
- GRK2 (G protein-coupled receptor kinase 2): IDA PMID:15637145
- GRK3 (G protein-coupled receptor kinase 3): IDA PMID:15637145
- GRK4 (G protein-coupled receptor kinase 4): IDA PMID:15637145
- RGS12 (regulator of G protein signaling 12): TAS PMID:12239094
- RGS2 (regulator of G protein signaling 2): IEP PMID:12239094
- RGS4 (regulator of G protein signaling 4): IEP PMID:12239094
- RGS5 (regulator of G protein signaling 5): IEP PMID:21393447
- RHOA (ras homolog family member A): IMP PMID:12239094

Pathway: calcium signaling pathway via the calcium-sensing receptor
Calcium signaling through the calcium-sensing receptor inhibits the secretion of parathyroid hormone in the parathyroid glands and controls calcium absorption and water balance in the kidneys. Calcium is considered the main physiological agonist but other cations and various agonists can activate the receptor. The G protein coupled receptor (GPCR) is believed to engage several types of Galpha proteins and to have many other interacting partners. The pathway leads to activation of MAPK cascades, particularly the one mediated by Erk1/2. Casr signaling is cell specific; many of its molecular details are not fully understood. Many mutations, both inactivating and activating the receptor, have been identified.
Identifier: PW:0001141
Parent terms: is a calcium/calcium-mediated signaling pathway
